# anterior pharynx variant

Organism: Caenorhabditis elegans
Source: WormBase phenotype annotations

Any variation in the progression of the anterior portion of the pharynx over time compared to control. In C. elegans the anterior region includes the corpus (procorpus and metacorpus - first bulb).

Genes whose perturbation gives this phenotype (5):
- aph-1 (Gamma-secretase subunit aph-1): (RNAi) WBPaper00005082
- cbs-1 (Cystathionine beta-synthase cbs-1): (RNAi) WBPaper00040626
- hop-1 (Presenilin hop-1): (RNAi) WBPaper00005082
- tbx-2 (T-box protein 2): (RNAi) WBPaper00027631
- ubc-9 (SUMO-conjugating enzyme UBC9): (RNAi) WBPaper00027631

Further genes annotated to more specific terms (9):
ant-1.1, aph-2, apx-1, crn-1, eif-3.K, glp-1, mpst-7, pen-2, sel-8

Identifier: WBPhenotype:0000115
Parent terms: is a pharyngeal development variant
Child terms with annotated genes: no anterior pharynx (5); anterior pharynx extra cells (6)
